protein binding (part 34 of 61)
Homo sapiens, Gene Ontology annotations

Binding to a protein.

Identifier: GO:0005515
Synonyms: protein amino acid binding
Parent terms: is a binding
Child terms with annotated genes: SNARE binding (98); opsonin binding (21); complement binding (25); farnesylated protein binding (1); G-protein alpha-subunit binding (31); fibronectin binding (29); p53 binding (71); opsin binding (5); dystroglycan binding (12); signaling receptor binding (1356); calmodulin binding (123); lamin binding (17); profilin binding (12); beta-catenin binding (105); cytoskeletal protein binding (962); transcription factor binding (592); Wnt-protein binding (31); growth factor binding (128); enzyme binding (2112); protein domain specific binding (603); cytokine binding (142); clathrin binding (47); cyclin binding (32); hemoglobin binding (9); GTP-dependent protein binding (24); beta-2-microglobulin binding (11); kininogen binding (2); heat shock protein binding (133); translation initiation factor binding (33); G-protein beta-subunit binding (24); G-protein gamma-subunit binding (2); haptoglobin binding (2); ubiquitin-like protein binding (112); copper-dependent protein binding (2); GTPase activating protein binding (12); apolipoprotein binding (18); very-low-density lipoprotein particle binding (5); inhibin binding (4); nodal binding (6); co-receptor binding (13); histone binding (172); identical protein binding (2226); X11-like protein binding (1); ATP-dependent protein binding (7); SMC family protein binding (1); laminin binding (25); proteoglycan binding (40); angiostatin binding (4); phosphatidylinositol 3-kinase binding (27); insulin binding (5); insulin receptor substrate binding (13); transmembrane transporter binding (148); S100 protein binding (14); alpha-catenin binding (11); gamma-catenin binding (12); dynein light chain binding (9); dynein heavy chain binding (14); dynein intermediate chain binding (37); TRAIL binding (5); SMAD binding (79)
Aspect: molecular function
Further genes annotated only to more specific terms: 1014
Evidence codes: IDA direct assay; IMP mutant phenotype; IPI physical interaction; ISS sequence or structural similarity; TAS traceable author statement

Genes annotated directly, continued:
- MTUS1: enables, IPI with STX7 PMID:32296183; IPI with SKP1 PMID:32296183; IPI with STX5 PMID:32296183; IPI with HTT PMID:32814053
- APTX: enables, IPI with XRCC1 PMID:14755728; IPI with TP53 PMID:15044383; IPI with PARP1 PMID:15044383; IPI with XRCC1 PMID:15044383; 17 more
- CISH: enables, IPI with EGFR PMID:16273093; IPI with ERBB2 PMID:16273093; IPI with EGFR PMID:24658140; IPI with EGFR PMID:31980649; 4 more
- COX6A1: enables, IPI with HTT PMID:17500595; IPI with LXN PMID:32296183; IPI with HTT PMID:32814053
- DCAF8: enables, IPI with MDFI PMID:16189514; IPI with CUL4A, CUL4B, DDB1 PMID:16949367; IPI with MDFI PMID:19060904; IPI with DDB1 PMID:19966799; 36 more
- EVX2: enables, IPI with BPIFB3 PMID:32296183; IPI with LASP1 PMID:32296183; IPI with KRTAP6-1 PMID:32296183; IPI with KRTAP19-5 PMID:32296183; 5 more
- TUBB (tubulin beta class I): enables, IPI with APP PMID:16049941; IPI with UniProtKB:Q8AZK7 PMID:18457437; IPI with JUN (occurs in chromatin) PMID:20195357; IPI with TINF2 PMID:21044950; 25 more
- RUBCNL: enables, IPI with STX17 PMID:28306502; IPI with UVRAG PMID:28306502; IPI with BECN1 PMID:28514442; IPI with RUFY1 PMID:28514442; 3 more
- PRDM2: enables, IPI with RB1 PMID:25640033
- PRPF38A: enables, IPI with SRPK2 PMID:22365833; IPI with SRPK1 PMID:22365833; IPI with JMJD6 PMID:23455924; IPI with SRPK2 PMID:23602568; 17 more
- GPR20: enables, IPI with RAMP1 (occurs in plasma membrane) PMID:39083597; IPI with RAMP2 (occurs in plasma membrane) PMID:39083597; IPI with RAMP3 (occurs in plasma membrane) PMID:39083597
- RNF141: enables, IPI with MVK PMID:32296183; IPI with PLK3 PMID:32296183
- ZNF488: enables, IPI with ATXN1 PMID:16713569; IPI with DAB1 PMID:25416956; IPI with PRR20C PMID:25416956; IPI with GOLGA2 PMID:25416956; 38 more
- CALM3 (calmodulin 3): enables, IPI with EPB41 PMID:10692436; IPI with LYST PMID:11984006; IPI with CACNA1C PMID:15140941; IPI with UniProtKB:P03406 PMID:15632291; 8 more
- GCNT2: enables, IPI with TMEM79 PMID:28514442; IPI with FNDC9 PMID:32296183; IPI with TMEM79 PMID:33961781
- IFT80: enables, IPI with IFT172 PMID:26980730
- EMC2: enables, IPI with EMC8 (occurs in nucleus) PMID:16189514; IPI with EMC9 PMID:16189514; IPI with EMC8 (occurs in nucleus) PMID:22119785; IPI with MMGT1 PMID:22119785; 32 more
- MAGEB10: enables, IPI with SUOX PMID:32296183
- ZNF438: enables, IPI with GOLGA6L9 PMID:32296183; IPI with CYSRT1 PMID:32296183; IPI with ACOT7 PMID:32296183; IPI with SUV39H1 PMID:32296183; 62 more
- ATP1A2: enables, IPI with ATP1B1 PMID:23954377
- HOOK3: enables, IPI with MSR1 PMID:17237231; IPI with HOOK2 PMID:18799622; IPI with AKTIP PMID:18799622; IPI with HOOK1 PMID:18799622; 14 more
- MMGT1: enables, IPI with EMC2 PMID:22119785; IPI with EMC6 PMID:22119785; IPI with EMC2 PMID:26496610; IPI with EMC2 PMID:28514442; 59 more
- SLC7A5: enables, IPI with LAPTM4B PMID:25998567; IPI with SLC3A2 PMID:30867591; IPI with LLGL2 PMID:30996345; IPI with SLC3A2 PMID:31160781; 2 more
- TUBB3: enables, IPI with TERF1 PMID:21044950; IPI with TUBA1B PMID:24021646; IPI with UniProtKB:P59047 PMID:24374158; IPI with UNC5C PMID:28483977; 1 more
- KCNJ5-AS1: enables, IPI with FRS3 PMID:32296183; IPI with TLX3 PMID:32296183; IPI with EFHC1 PMID:32296183; IPI with FBXO44 PMID:32296183; 2 more
- ORMDL2: enables, IPI with CYB5R3 PMID:32296183; IPI with CD79A PMID:32296183; IPI with KCNJ6 PMID:32296183; IPI with GJA8 PMID:32296183; 14 more
- CCDC91 (coiled-coil domain containing 91): enables, IPI with CDC37 PMID:32296183; IPI with PRR5L PMID:32296183; IPI with LNX1 PMID:32296183; IPI with DAPK2 PMID:32296183
- RPS6KA2: enables, IPI with BRAF PMID:16810323; IPI with PRKCE PMID:16810323; IPI with CSNK2B PMID:21988832; IPI with MAPK1 PMID:23602568; 14 more
- NUTF2: enables, IPI with CAPG PMID:18266911; IPI with RAN PMID:19098896; IPI with RAN PMID:24855949; IPI with NUP62 PMID:25416956; 47 more
- DDX55: enables, IPI with KRTAP10-8 PMID:25416956; IPI with AGTRAP PMID:25416956; IPI with PICK1 PMID:32296183
- SSH1: enables, IPI with YWHAB PMID:15159416; IPI with YWHAQ PMID:15660133; IPI with LIMK1 PMID:15660133; IPI with CORO1B PMID:17350576; 4 more
- DUS1L: enables, IPI with CAMK2B PMID:32296183; IPI with CAMK2G PMID:32296183; IPI with UniProtKB:Q6FHY5 PMID:32296183
- SRPRB: enables, IPI with CDK5RAP3 PMID:16169070; IPI with CDK5RAP3 PMID:33961781; IPI with CDK5RAP3 PMID:40205054
- ARFRP1: enables, IPI with RIMS1 PMID:11438518
- PRUNE2: enables, IPI with KLF11 PMID:32814053; IPI with WFS1 PMID:32814053; IPI with CRYAB PMID:32814053; IPI with TTR PMID:32814053; 12 more
- ZNF121: enables, IPI with KRTAP10-8 PMID:32296183; IPI with KEAP1 PMID:32296183; IPI with TRIM41 PMID:32296183; IPI with ZNF837 PMID:32296183; 3 more
- CHAMP1: enables, IPI with CBX5 PMID:20850016; IPI with CBX1 PMID:20850016; IPI with CBX3 PMID:20850016; IPI with POGZ PMID:20850016; 5 more
- YJU2: enables, IPI with TRIM27 PMID:25416956; IPI with GOLGA2 PMID:25416956; IPI with TFCP2 PMID:25416956; IPI with JADE1 PMID:25416956; 25 more
- FDFT1: enables, IPI with GLP1R PMID:23864651; IPI with CREB3 PMID:25910212; IPI with CLN5 PMID:32296183; IPI with CD74 PMID:32296183; 14 more
- RFC3: enables, IPI with RFC4 (occurs in DNA replication factor C complex) PMID:28514442; IPI with KHDRBS3 PMID:32296183; IPI with RFC4 (occurs in DNA replication factor C complex) PMID:32296183; IPI with INCA1 PMID:32296183; 7 more
- TAPBP: enables, IPI with TAP1 (occurs in cytoplasm) PMID:12213826; IPI with TAP2 (occurs in cytoplasm) PMID:12213826; IPI with UniProtKB:Q77CE4 PMID:15793001; IPI with TAP1 (occurs in cytoplasm) PMID:17055437; 7 more
- PROSER1: enables, IPI with OGT, TET2 PMID:34667079; IPI with KDM6A PMID:34667079; IPI with TET1 PMID:34667079
- CD74 (CD74 molecule): enables, IPI with UniProtKB:P0A6Y8 PMID:17357109; IPI with CXCR2 PMID:17435771; IPI with CXCR4 PMID:19665027; IPI with CD44 PMID:29190904; 29 more
- PDE4A: enables, IPI with LYN PMID:11306681; IPI with CYB561D2 PMID:32296183; IPI with PFKFB1 PMID:32296183; IPI with OSGIN1 PMID:32296183; 4 more
- RCBTB1: enables, IPI with ANKRD40 PMID:28514442; IPI with PRKN PMID:32814053; IPI with ANKRD40 PMID:33961781
- FANCL: enables, IPI with UBE2T PMID:24389026; IPI with GRN PMID:25416956; IPI with TFCP2 PMID:25416956; IPI with RBM45 PMID:25416956; 42 more
- SRPK2: enables, IPI with U2AF2 PMID:16189514; IPI with YWHAB PMID:19592491; IPI with SNRNP70 PMID:22365833; IPI with U2AF1 PMID:22365833; 147 more
- THUMPD2: enables, IPI with WFS1 PMID:32814053; IPI with TRMT112 PMID:34948388; IPI with TRMT112 (occurs in nucleus) PMID:34948388
- DOK3 (docking protein 3): enables, IPI with UniProtKB:Q07883 PMID:17290227; IPI with TRAF1 PMID:25416956; IPI with RBPMS PMID:25416956; IPI with DOK4 PMID:25814554; 19 more
- HRC: enables, IPI with TRDN PMID:17526652; IPI with JUP PMID:17924338; IPI with UniProtKB:E9Q9K5 (occurs in heart; has input TRDN) PMID:24125847; IPI with UniProtKB:Q28820 (has input TRDN) PMID:24125847; 2 more
- PIP4K2A: enables, IPI with MEIS3 PMID:32296183
- CEP350: enables, IPI with CYLD PMID:25134987; IPI with CTNNA1 PMID:25764135; IPI with CEP43 PMID:28428259; IPI with CEP43 PMID:28625565; 1 more
- MZT1: enables, IPI with TUBG1 PMID:20360068; IPI with TUBG1 PMID:26496610; IPI with TUBG1 PMID:28514442; IPI with TRIM72 PMID:32296183; 3 more
- OTUD3: enables, IPI with PTEN PMID:26280536; IPI with HSD17B14 PMID:32296183; IPI with ITFG2 PMID:33961781; IPI with KPTN PMID:33961781; 2 more
- KRT86: enables, IPI with KRT15 PMID:25416956; IPI with MEOX2 PMID:25416956; IPI with KRT15 PMID:31515488; IPI with CYSRT1 PMID:32296183; 42 more
- RAB11FIP4: enables, IPI with RAB11FIP3 PMID:12470645; IPI with RAB11FIP2 PMID:12470645; IPI with RAB11FIP5 PMID:12470645; IPI with EXOC7 PMID:16148947; 3 more
- LCN15: enables, IPI with UniProtKB:Q6FHY5 PMID:32296183; IPI with UniProtKB:P0DTD1-PRO_0000449633 PMID:36217029
- ITGAL: enables, IPI with ESM1 PMID:11544294; IPI with F11R PMID:11812992; IPI with ICAM1 PMID:12208882; IPI with ICAM1 PMID:12526797; 5 more
- PSMD14 (proteasome 26S subunit, non-ATPase 14): enables, IPI with PSMD7 PMID:19615732; IPI with MEOX2 PMID:25416956; IPI with PSMD7 PMID:25416956; IPI with FAM9B PMID:25416956; 9 more
- EIF1AD (eukaryotic translation initiation factor 1A domain containing): enables, IPI with STAT1 PMID:16189514; IPI with SDCBP2 PMID:21516116; IPI with TBC1D5 PMID:25416956; IPI with SDCBP PMID:25416956; 40 more
- SCG3: enables, IPI with SCG2 PMID:19357184; IPI with SDCBP PMID:32296183
- ZSCAN20: enables, IPI with SCAND1 PMID:16189514; IPI with UniProtKB:A0A0S2Z6X0 PMID:26871637; IPI with SCAND1 PMID:33961781
- NME7: enables, IPI with FKBP6 PMID:16189514; IPI with KRT18 PMID:16189514; IPI with NT5C2 PMID:16189514; IPI with TCHP PMID:16189514; 95 more
- CTTNBP2: enables, IPI with MEI4 PMID:32296183; IPI with HSF2BP PMID:32296183; IPI with KRT14 PMID:32296183; IPI with MAGEA11 PMID:32296183; 4 more
- LOXL3 (lysyl oxidase like 3): enables, IPI with SNAI1 PMID:16096638; IPI with STAT3 PMID:28065600; IPI with UniProtKB:Q7TSK7 PMID:29758265
- SFTPB: enables, IPI with UniProtKB:Q6FHY5 PMID:32296183
- TRABD2B: enables, IPI with UniProtKB:P27467 PMID:22726442; IPI with WNT5A PMID:36994853; IPI with WNT3A PMID:36994853
- EID1: enables, IPI with RB1 PMID:11073990; IPI with EP300 PMID:11073990; IPI with UniProtKB:Q9DCR4 PMID:11964378; IPI with TRIM27 PMID:15837424; 6 more
- FERD3L: enables, IPI with MAGEB4 PMID:25416956; IPI with SGTA PMID:25416956; IPI with TCF4 PMID:25416956; IPI with FAM9B PMID:25416956; 3 more
- ATF5: enables, IPI with CDC34 PMID:10373550; IPI with DISC1 (occurs in cytoplasm) PMID:12812986; IPI with CEBPA PMID:20102225; IPI with CEBPG PMID:20102225; 10 more
- AJAP1: enables, IPI with BSG PMID:17267690
- DLC1: enables, IPI with CAV1 PMID:16951145; IPI with TNS2 PMID:16951145; IPI with UniProtKB:Q04205 PMID:17517630; IPI with RASA1 PMID:19151751; 5 more
- PLEKHJ1: enables, IPI with PHETA1 PMID:21900206; IPI with PHETA2 PMID:28514442; IPI with PHETA1 PMID:28514442; IPI with LAGE3 PMID:32296183; 6 more
- CELA3A (chymotrypsin like elastase 3A): enables, IPI with AGTRAP PMID:32296183
- MIDEAS: enables, IPI with MAPK14 PMID:20936779; IPI with MAPK14 PMID:33961781; IPI with MAPK14 PMID:40205054
- GPR85: enables, IPI with UniProtKB:P70175, UniProtKB:Q62108 PMID:25780553; IPI with DLG4, DLG3 PMID:25780553
- NFAM1: enables, IPI with HSPA14 PMID:28514442; IPI with TCF4 PMID:32296183; IPI with MAL2 PMID:32296183; IPI with BCL11A PMID:32296183; 1 more
- PGGT1B: enables, IPI with FNTA PMID:24981860; IPI with FNTA PMID:31209342; IPI with FNTA PMID:32296183; IPI with FNTA PMID:33961781; 1 more
- CEP57L1: enables, IPI with CEP55 PMID:21516116; IPI with KRT13 PMID:25416956; IPI with HGS PMID:25416956; IPI with PPL PMID:25416956; 81 more
- SLC26A1: enables, IPI with ST6GAL2 PMID:32296183; IPI with KLK6 PMID:32814053
- DOCK9: enables, IPI with SMAD3 PMID:18729074; IPI with SMAD2 PMID:18729074
- RCN3: enables, IPI with SUFU PMID:16189514; IPI with PCSK6 PMID:16433634; IPI with MBD3 PMID:25416956; IPI with PACRGL PMID:25416956; 6 more
- OGT: enables, IPI with SIN3A PMID:12150998; IPI with HCFC1 PMID:12670868; IPI with NUP62CL PMID:16189514; IPI with NFATC1 PMID:17882263; 38 more
- KCNA4 (potassium voltage-gated channel subfamily A member 4): enables, IPI with UniProtKB:P31016 PMID:11937501; IPI with DLG4 PMID:11937501; IPI with UniProtKB:Q62936 PMID:11937501; IPI with DLG1 PMID:12713445; 35 more
- CCNL1: enables, IPI with JMJD6 PMID:23455924; IPI with APPBP2 PMID:25416956; IPI with TFIP11 PMID:25416956; IPI with RNPS1 PMID:26496610; 25 more
- SERTAD2: enables, IPI with CDC7 PMID:32296183; IPI with PRKAB2 PMID:32296183; IPI with PLA2G6 PMID:32296183; IPI with ATG12 PMID:32296183; 14 more
- ZBTB8B: enables, IPI with CDC7 PMID:32296183; IPI with SGTA PMID:32296183; IPI with LMO1 PMID:32296183; IPI with MATCAP1 PMID:32296183; 5 more
- RAET1L: enables, IPI with KLRK1 PMID:19658097; IPI with KLRK1 PMID:28559451; IPI with YIPF6 PMID:32296183; IPI with MFF PMID:32296183
- CCL8: enables, IPI with CCL2 PMID:28381538
- NKX3-2: enables, IPI with POU6F2 PMID:32296183
- FANCE: enables, IPI with FANCC PMID:12649160; IPI with FANCC PMID:33961781; IPI with AKT1 PMID:35512704
- KRTAP19-4: enables, IPI with LASP1 PMID:32296183; IPI with NOXA1 PMID:32296183; IPI with KLHL42 PMID:32296183; IPI with GPSM3 PMID:32296183
- ARF1: enables, IPI with CYTH2 PMID:10198630; IPI with GGA1 PMID:12668765; IPI with CYTH2 PMID:14654833; IPI with CYTH2 PMID:17563369; 6 more
- FGF21: enables, IPI with KLB PMID:18829467; IPI with KLB PMID:19059246; IPI with KLB PMID:19117008; IPI with SGTA PMID:32296183; 8 more
- FTO: enables, IPI with TNPO2 PMID:32296183; IPI with GPANK1 PMID:32296183; IPI with EFEMP2 PMID:32296183; IPI with IL16 PMID:32296183; 15 more
- KRTAP6-3: enables, IPI with FCHO1 PMID:32296183; IPI with ZBTB32 PMID:32296183; IPI with UniProtKB:A2BDE7 PMID:32296183; IPI with CYSRT1 PMID:32296183; 154 more
- SERPINB9: enables, IPI with CASP8 PMID:17479112; IPI with CASP10 PMID:17479112; IPI with TRAF5 PMID:25416956; IPI with TRAF5 PMID:32296183; 1 more
- AGO1 (argonaute RISC component 1): enables, IPI with DICER1 PMID:12526743; IPI with MOV10 PMID:16289642; IPI with AGO2 PMID:16756390; IPI with TNRC6B PMID:17891150; 48 more
- FAM50A: enables, IPI with EFTUD2 PMID:32703943; IPI with DDX41 PMID:32703943
- CRLF3: enables, IPI with LGALS14 PMID:25416956; IPI with VPS25 PMID:25416956; IPI with RBM14 PMID:26871637; IPI with VPS25 PMID:29892012; 31 more
- SLURP1: enables, IPI with PLAU PMID:25168896; IPI with UniProtKB:P36544 PMID:26905431; IPI with PLAU PMID:33961781
- ZNF33B: enables, IPI with MAGEA12 PMID:25416956
- AGAP1: enables, IPI with ZNF534 PMID:32296183; IPI with RSPH14 PMID:32296183
- TKFC: enables, IPI with IFIH1 PMID:17600090; IPI with SDCBP PMID:25416956
- POM121C: enables, IPI with HINFP PMID:17577209
- TNFSF15: enables, IPI with TNFRSF6B PMID:21300286; IPI with HTRA2 PMID:32814053; IPI with HTT PMID:32814053
- CHGB: enables, IPI with SMAD2 PMID:20195357; IPI with FAM20C PMID:22582013; IPI with LRRK2 PMID:24510904; IPI with LRRK2 PMID:24947832; 1 more
- PPP1R12B: enables, IPI with RHOA PMID:11067852; IPI with PPP1CB PMID:11067852; IPI with PIK3R3 PMID:25814554; IPI with GSN PMID:32814053; 3 more
- NCBP2L: enables, IPI with GRID2IP PMID:36115835; IPI with MPDZ PMID:36115835; IPI with DLG4 PMID:36115835; IPI with APBA1 PMID:36115835; 17 more
- DCP2: enables, IPI with UPF1 PMID:12417715; IPI with DCP1A PMID:12417715; IPI with EDC4 PMID:15231747; IPI with DCP1B PMID:15231747; 31 more
- CT45A10: enables, IPI with SDCBP PMID:32296183; IPI with CT45A1 PMID:32296183; IPI with DVL3 PMID:32296183; IPI with SDCBP2 PMID:32296183
- GAS2L3 (growth arrest specific 2 like 3): enables, IPI with BIRC5 PMID:24571573; IPI with CDCA8 PMID:24571573; IPI with AURKB (occurs in midbody) PMID:24571573; IPI with UniProtKB:Q61166 PMID:24706950; 4 more
- LIMS4: enables, IPI with BCL6 PMID:25416956; IPI with GMCL2 PMID:25416956; IPI with CRX PMID:32296183; IPI with TRIM49C PMID:32296183; 6 more
- ADD1: enables, IPI with HMG20A PMID:25416956; IPI with CRYAA PMID:32814053; IPI with PAK1 PMID:32814053; IPI with ADD2 PMID:33961781; 1 more
- OTULIN: enables, IPI with DVL2 PMID:23708998; IPI with RNF31 PMID:23708998; IPI with RNF31 PMID:24726323; IPI with DAZAP2 PMID:25416956; 35 more
- MYBPHL: enables, IPI with FHL3 PMID:25416956; IPI with GFAP PMID:32296183; IPI with MALSU1 PMID:32296183; IPI with LAMP2 PMID:32814053; 9 more
- MOCS2: enables, IPI with MOCS2 PMID:12732628; IPI with MOCS2 PMID:16021469; IPI with MOCS2 PMID:25709896; IPI with MBIP PMID:26705305
- PEX1: enables, IPI with PEX26 PMID:16257970; IPI with PEX6 PMID:16854980; IPI with WWP2 PMID:32814053; IPI with MSH5 PMID:32814053; 39 more
- IRGC: enables, IPI with CCNDBP1 PMID:32296183; IPI with HNRNPK PMID:32296183
- ZNF350: enables, IPI with BRCA1 (occurs in transcription repressor complex) PMID:11090615; IPI with TRIM28 PMID:22975076; IPI with TRIM28 PMID:33961781
- BNIPL: enables, IPI with MIF PMID:12681488; IPI with GFER PMID:12681488; IPI with BCL2 PMID:12901880; IPI with ARHGAP1 PMID:12901880
- DAPP1 (dual adaptor of phosphotyrosine and 3-phosphoinositides 1): enables, IPI with APBB3 PMID:25814554; IPI with WDR20 PMID:25814554; IPI with FXN PMID:32296183; IPI with FAIM PMID:32296183; 3 more
- NSUN4: enables, IPI with MTERF4 PMID:21531335; IPI with MTERF4 PMID:22949673; IPI with MTERF4 PMID:23022348
- GABRQ (gamma-aminobutyric acid type A receptor subunit theta): enables, IPI with GNMT PMID:32296183
- C9orf72: enables, IPI with EIF2B2 PMID:21516116; IPI with HNRNPA1 PMID:24549040; IPI with HNRNPA2B1 PMID:24549040; IPI with CRX PMID:25416956; 29 more
- BCL10: enables, IPI with UniProtKB:Q66677 PMID:10187771; IPI with TRADD PMID:1040062; IPI with CARD9 PMID:11053425; IPI with CARD10 PMID:11259443; 47 more
- UTP15: enables, IPI with UTP4 PMID:22916032; IPI with WDR43 PMID:24219289; IPI with UTP4 PMID:24219289; IPI with UTP4 PMID:28514442; 3 more
- ARAP1: enables, IPI with UniProtKB:P27958-PRO_0000037576 PMID:15607035; IPI with XRCC6 PMID:16169070; IPI with TNFRSF10A (occurs in endoplasmic reticulum-Golgi intermediate compartment; occurs in plasma membrane) PMID:18165900
- APBA3: enables, IPI with APP PMID:10049767; IPI with TBKBP1 PMID:21903422; IPI with TANK PMID:21903422; IPI with UniProtKB:Q9QYP6 PMID:21903422; 51 more
- TPT1: enables, IPI with ATP1A1 PMID:16730713; IPI with RHEB PMID:17301792; IPI with TSC22D1 PMID:18325344; IPI with TP53 PMID:21081126; 13 more
- SLFN11: enables, IPI with MCM3 PMID:29395061; IPI with RPA1 PMID:29395061; IPI with DHX9 PMID:29395061
- RBP3: enables, IPI with CYSRT1 PMID:32296183; IPI with HR PMID:32296183; IPI with EFEMP2 PMID:32296183; IPI with HOXA1 PMID:32296183; 9 more
- MIEF1: enables, IPI with NDUFAB1 PMID:28892042; IPI with MALSU1 PMID:28892042; IPI with NDUFAB1 PMID:30215512; IPI with MRPS27 PMID:30215512; 30 more
- SHMT2: enables, IPI with BRCC3 PMID:19615732; IPI with ARL6IP1 PMID:25416956; IPI with CMTM5 PMID:25416956; IPI with KIRREL3 (occurs in cytoplasm; occurs in neuron projection) PMID:25902260; 7 more
- AMER3: enables, IPI with UniProtKB:O88566 PMID:24251807; IPI with APC (occurs in microtubule) PMID:24251807; IPI with AMER1 (occurs in plasma membrane) PMID:24251807; IPI with AXIN2 PMID:24251807
- VPS37C: enables, IPI with CEP55 PMID:17853893; IPI with PDCD6 PMID:23924735; IPI with WWP2 PMID:25416956; IPI with HGS PMID:25416956; 108 more
- SLC30A10: enables, IPI with SLC30A4 PMID:26728129; IPI with SLC30A3 PMID:26728129; IPI with SLC30A2 PMID:26728129; IPI with SLC30A2 PMID:40355756
- TSSK6: enables, IPI with HSP90AB1 PMID:15870294; IPI with TSACC PMID:20829357; IPI with HSP90AB1 PMID:22939624; IPI with HSP90AA1 PMID:25036637; 9 more
- CD300C: enables, IPI with CD300LB PMID:20959446; IPI with FCER1G PMID:20959446; IPI with FCER1G PMID:22291008; IPI with CD300LB PMID:29051512; 6 more
- C9orf78: enables, IPI with TERF2IP PMID:21044950; IPI with SNRNP200 PMID:35241646
- THUMPD1: enables, IPI with NAT10 PMID:25653167; IPI with NAT10 PMID:28514442; IPI with NAT10 PMID:33961781; IPI with NAT10 PMID:40205054
- MCM6: enables, IPI with MCM10 PMID:11095689; IPI with MCM3 PMID:15232106; IPI with MCM10 PMID:15232106; IPI with MCM2 PMID:16189514; 41 more
- WWOX: enables, IPI with ENTREP3 PMID:15064722; IPI with SHISA5 PMID:15064722; IPI with WBP1 PMID:15064722; IPI with LITAF PMID:15064722; 127 more
- PLEKHA6: enables, IPI with UBE2Z PMID:32296183
- RWDD3: enables, IPI with SUMO1 PMID:17956732; IPI with UBE2I PMID:17956732; IPI with NFKBIA PMID:23469069; IPI with UBE2I PMID:23469069; 1 more
- REV3L: enables, IPI with MAD2L2 PMID:22828282
- DMRT3: enables, IPI with PLSCR1 PMID:25416956; IPI with KHDRBS3 PMID:25416956; IPI with CCNDBP1 PMID:25416956; IPI with TRIM27 PMID:25416956; 85 more
- DYNC2LI1: enables, IPI with SOD1 PMID:21252941; IPI with DYNC2H1 PMID:29742051; IPI with DCDC2 PMID:32296183
- CEBPG (CCAAT enhancer binding protein gamma): enables, IPI with DDIT3 PMID:16189514; IPI with MLLT6 PMID:16189514; IPI with UniProtKB:P0C746 PMID:20102225; IPI with ATF2 PMID:20102225; 40 more
- PDZD11: enables, IPI with ATP2B1 PMID:12763866; IPI with ATP2B4 PMID:12763866; IPI with ATP2B2 PMID:12763866; IPI with UniProtKB:Q64568-4 PMID:12763866; 6 more
- ACAD9 (acyl-CoA dehydrogenase family member 9): enables, IPI with ECSIT PMID:20816094; IPI with NDUFAF1 PMID:20816094; IPI with TMEM186, ECSIT, COA1, NDUFAF1 PMID:32320651; IPI with TMEM186, ECSIT, NDUFAF1 PMID:32320651; 3 more
- GPR32: enables, IPI with RAMP1 (occurs in plasma membrane) PMID:39083597; IPI with RAMP2 (occurs in plasma membrane) PMID:39083597; IPI with RAMP3 (occurs in plasma membrane) PMID:39083597
- RPS13: enables, IPI with PDCD4 PMID:12054647; IPI with MAP3K14 PMID:14743216; IPI with LRRK2 PMID:24725412; IPI with UniProtKB:P19712-PRO_0000038050 PMID:24965446; 3 more
- TMEM141: enables, IPI with FAM209A PMID:32296183; IPI with ERGIC3 PMID:32296183; IPI with JPH3 PMID:32814053
- NKX2-4: enables, IPI with NOTO PMID:32296183
- MRFAP1L1: enables, IPI with MORF4L1 PMID:16189514; IPI with MORF4L1 PMID:16407074; IPI with PIK3R2 PMID:21516116; IPI with CDK2AP1 PMID:21516116; 87 more
- RGS22: enables, IPI with GNA11 PMID:18703424; IPI with GNA11 (occurs in testis) PMID:18703424; IPI with GNA13 (occurs in testis) PMID:18703424
- GPR87: enables, IPI with RAMP3 (occurs in plasma membrane) PMID:39083597
- PCP2: enables, IPI with GNAI3 PMID:28514442; IPI with GNAI2 PMID:32296183; IPI with GNAI3 PMID:32296183; IPI with MEOX1 PMID:32296183; 1 more
- CD164L2: enables, IPI with DRAM1 PMID:32296183; IPI with PLLP PMID:32296183
- FAF2: enables, IPI with VCP PMID:18711132; IPI with VCP PMID:18775313; IPI with YOD1 PMID:19818707; IPI with VCP PMID:22119785; 9 more
- FAM3B: enables, IPI with FUT3 PMID:32296183; IPI with LMNA PMID:32814053; IPI with GLE1 PMID:32814053; IPI with FUT3 PMID:33961781
- TIGD7: enables, IPI with RAB3IL1 PMID:25416956
- DHDDS: enables, IPI with NPC2 PMID:15110773; IPI with NUS1 PMID:32817466; IPI with NUS1 PMID:33961781
- MPZ (myelin protein zero): enables, IPI with IL6R PMID:32822567
- GPR3: enables, IPI with APP PMID:24069330
- CFAP65: enables, IPI with CCNDBP1 PMID:25416956; IPI with CFAP47 PMID:33472045
- ADGRG3: enables, IPI with UPK2 PMID:32296183; IPI with PLP1 PMID:32296183; IPI with CTXN3 PMID:32296183; IPI with C3orf52 PMID:32296183; 11 more
- ARSA: enables, IPI with TRIP13 PMID:21516116; IPI with TRIP13 PMID:25416956; IPI with TRIP13 PMID:25910212; IPI with TRIP13 PMID:26871637; 13 more
- USP2: enables, IPI with KRT15 PMID:16189514; IPI with TRAF2 PMID:16189514; IPI with MDM2 PMID:17290220; IPI with MDM4 PMID:19838211; 135 more
- CCNI: enables, IPI with CDK5 PMID:25852190; IPI with CDK3 PMID:32296183; IPI with CDK6 PMID:32296183; IPI with CDK5 PMID:32296183; 2 more
- SMC6: enables, IPI with SMC5 PMID:11408570; IPI with NSMCE1 (occurs in nucleus; occurs in Smc5-Smc6 complex) PMID:14701739; IPI with SMC5 (occurs in Smc5-Smc6 complex) PMID:15601840; IPI with SMC5 (occurs in Smc5-Smc6 complex) PMID:18086888; 20 more
- EIPR1: enables, IPI with NOTO PMID:32296183
- MVP (major vault protein): enables, IPI with MAPK1 (part of response to epidermal growth factor; occurs in mammary gland epithelial cell) PMID:15133037; IPI with PTPN11 PMID:15133037; IPI with ZNF540 PMID:16815308; IPI with APEX1 PMID:18809583; 6 more
- SCLY: enables, IPI with TERF2IP PMID:21044950; IPI with LNX2 PMID:21516116; IPI with LNX2 PMID:29892012; IPI with LNX2 PMID:31515488
- PRR15: enables, IPI with UniProtKB:A0A6Q8PF08 PMID:32814053; IPI with UniProtKB:G5E9A7 PMID:32814053; IPI with SPRED1 PMID:32814053
- IFI16: enables, IPI with TP53 (occurs in nucleus) PMID:11146555; IPI with BRCA1 (occurs in nucleolus; occurs in nucleoplasm) PMID:14654789; IPI with AR PMID:16494870; IPI with STING1 PMID:20890285; 6 more
- SARNP: enables, IPI with DDX39B PMID:14667819; IPI with DDX39A PMID:16189514; IPI with U2AF2 (occurs in nucleoplasm) PMID:18559666; IPI with U2AF1 (occurs in nucleoplasm) PMID:18559666; 8 more
- FAM222B: enables, IPI with FAM168B PMID:32296183; IPI with CYSRT1 PMID:32296183; IPI with UniProtKB:G4XUV3 PMID:32296183; IPI with EIF3F PMID:32296183; 31 more
- MRPS35: enables, IPI with DAP3 (occurs in nucleus) PMID:30021884; IPI with DAP3 (occurs in nucleus) PMID:33961781
- SLC37A4: enables, IPI with BIK PMID:32296183
- KLHL15: enables, IPI with NUDCD3 PMID:25036637; IPI with RBBP8 PMID:27561354; IPI with DCLK1 PMID:33199366; IPI with UniProtKB:O88809 PMID:33199366; 5 more
- OSBPL2: enables, IPI with VAPB PMID:25416956; IPI with VAPA PMID:25681634; IPI with VAPB PMID:31515488; IPI with SNRPF PMID:32296183; 6 more
- CERS6 (ceramide synthase 6): enables, IPI with AGTR1 PMID:28298427; IPI with OPRL1 PMID:28298427; IPI with GPR84 PMID:28514442; IPI with SEC22B PMID:32296183; 2 more
- GSG1L: enables, IPI with LXN PMID:25416956; IPI with MAL PMID:32296183
- EXOC3: enables, IPI with BIRC6 PMID:18329369; IPI with FSD2 PMID:32296183; IPI with GMCL1 PMID:32296183; IPI with PPP1R12C PMID:32296183
- UTP3: enables, IPI with DVL3 PMID:25416956; IPI with CDCA7L PMID:25416956; IPI with HNRNPC (occurs in nucleus) PMID:30021884; IPI with H1-4 (occurs in nucleus) PMID:30021884; 7 more
- CCND2: enables, IPI with CDK4 PMID:11896535; IPI with CDKN1A PMID:16189514; IPI with CDKN1B PMID:16189514; IPI with CDKN1A PMID:16765349; 30 more
- LGALS2: enables, IPI with SDCBP PMID:25416956; IPI with SDCBP2 PMID:25416956; IPI with SDCBP2 PMID:31515488; IPI with SDCBP PMID:32296183; 2 more
- ARHGAP10: enables, IPI with PKN3 PMID:11432776; IPI with WDR44 PMID:32344433; IPI with MICAL1 PMID:32344433; IPI with PKN3 PMID:32707033
- AQP12B: enables, IPI with UniProtKB:A5PKU2 PMID:32296183; IPI with STRIT1 PMID:32296183; IPI with TMEM97 PMID:32296183; IPI with AGPAT4 PMID:32296183
- CCND1: enables, IPI with CDK4 (occurs in nucleus) PMID:15232106; IPI with CDKN1A PMID:15232106; IPI with CDK6 (occurs in nucleus) PMID:15232106; IPI with CDK4 (occurs in nucleus) PMID:15681588; 72 more
- SYNPO2L (synaptopodin 2 like): enables, IPI with SORBS3 PMID:32296183; IPI with ACTN1 PMID:32296183; IPI with PSMB4 PMID:32296183; IPI with ACTN2 PMID:32296183; 4 more
- TRAPPC14: enables, IPI with TRAPPC10 PMID:31467083; IPI with RAB3IP PMID:31467083; IPI with CYSRT1 PMID:32296183; IPI with NOTCH2NLC PMID:32296183; 4 more
- OSM: enables, IPI with IL6ST PMID:16051226; IPI with IL6ST PMID:28514442; IPI with IL6ST PMID:33961781; IPI with IL6ST PMID:40205054
- ACOT8: enables, IPI with UniProtKB:P04601 PMID:22190034; IPI with PEX5 PMID:25416956; IPI with REL PMID:25416956; IPI with PTPN3 PMID:27880917; 12 more
- INPP5K: enables, IPI with LNX1 PMID:16002321; IPI with ARL6IP1 PMID:16189514; IPI with UniProtKB:Q8CI61 PMID:21712384; IPI with MAD2L1BP PMID:25416956; 21 more
- GTPBP4: enables, IPI with NF2 PMID:17210637; IPI with NF2 (occurs in perinuclear region of cytoplasm) PMID:17210637; IPI with COPB1 PMID:32296183; IPI with HTT PMID:32814053; 1 more
- HOXB-AS3: enables, IPI with HNRNPA1 PMID:28985503; IPI with IGF2BP2 PMID:34457052
- TRABD (TraB domain containing): enables, IPI with MUL1 PMID:40105103
- SLC26A4: enables, IPI with IQGAP1 PMID:35601831
- KIFAP3: enables, IPI with KIF3B PMID:16298999; IPI with KIF3A (occurs in spindle microtubule; occurs in centrosome) PMID:16298999; IPI with NCF2 PMID:21516116; IPI with KIF3A PMID:24338362; 28 more
- TNFRSF8: enables, IPI with TNFSF8 PMID:32822567; IPI with TNFSF8 PMID:35922511
- ARID1B: enables, IPI with SMARCA2 PMID:12200431; IPI with SMARCA4 PMID:12200431; IPI with SMARCC2 PMID:33961781; IPI with SMARCA4 PMID:35271311; 6 more
- SPSB2: enables, IPI with ELOC PMID:15601820; IPI with ELOC PMID:19159283; IPI with UniProtKB:P09052 PMID:20561531; IPI with PAWR PMID:20561531; 17 more
- ZNF107: enables, IPI with U2AF2 PMID:32296183; IPI with KRTAP10-8 PMID:32296183; IPI with HOOK2 PMID:32296183
- SH2D2A: enables, IPI with LCK PMID:10553045; IPI with LCK PMID:15827961; IPI with ERBB2 PMID:16273093; IPI with LCK PMID:16839418; 15 more
- PRDM8: enables, IPI with EPM2A, NHLRC1 PMID:22961547
- SPATA18: enables, IPI with BNIP3L PMID:21264221; IPI with BNIP3 PMID:22292033; IPI with DRC4 PMID:32296183; IPI with HOXA1 PMID:32296183; 10 more
- SFXN2: enables, IPI with PDZK1IP1 PMID:32296183; IPI with AQP6 PMID:32296183; IPI with HSD17B13 PMID:32296183; IPI with REEP4 PMID:32296183; 1 more
- HIRIP3 (HIRA interacting protein 3): enables, IPI with SGK2 PMID:32296183; IPI with HTT PMID:32814053; IPI with AMPD2 PMID:33961781; IPI with AMPD2 PMID:34819669; 2 more
- EPHA4: enables, IPI with ARHGEF15 PMID:12775584; IPI with EFNA2 PMID:19836338; IPI with EFNA1 PMID:19836338; IPI with EFNA4 PMID:19836338; 19 more
- FUS: enables, IPI with PRMT1 (occurs in nucleus) PMID:16169070; IPI with UniProtKB:P45481 PMID:18509338; IPI with EP300 PMID:18509338; IPI with KAT5 PMID:18509338; 53 more
- HAGHL: enables, IPI with UniProtKB:A0A6Q8PF08 PMID:32814053; IPI with FKBP1A PMID:32814053; IPI with UniProtKB:Q8NE91 PMID:32814053
- DYNLT5 (dynein light chain Tctex-type family member 5): enables, IPI with MEOX2 PMID:25416956; IPI with ZMYND10 PMID:29601588
- CALCR: enables, IPI with CALCA PMID:14722252; IPI with IAPP (part of amylin receptor signaling pathway) PMID:22500019; IPI with IAPP PMID:22500019; IPI with RAMP3 (occurs in plasma membrane) PMID:39083597; 1 more
- KCNAB1: enables, IPI with KCNAB2 PMID:33961781; IPI with KCNAB2 PMID:40205054
- PLXNA3: enables, IPI with CBFA2T3 PMID:20138877
- PRPF31: enables, IPI with PRPF6 PMID:16723661; IPI with CTNNBL1 PMID:21385873; IPI with PRPF6 PMID:22365833; IPI with NCBP2, NCBP1 PMID:23793891; 196 more
- GLIPR1L2: enables, IPI with VIM PMID:32814053; IPI with PECAM1 PMID:32814053; IPI with UBE2K PMID:32814053
- FOXJ1 (forkhead box J1): enables, IPI with RFX2 PMID:25609649; IPI with RFX2 PMID:28514442; IPI with RFX2 PMID:32296183; IPI with RFX2 PMID:33961781
- CNTROB: enables, IPI with BRCA2 PMID:16275750; IPI with COASY PMID:25416956; IPI with TTC23 PMID:25416956; IPI with RAD23A PMID:32296183; 12 more
- DBNDD2: enables, IPI with CSNK1D PMID:16618118; IPI with CSNK1E PMID:16618118
- RP9: enables, IPI with CIRSR PMID:15652350; IPI with SDCBP PMID:32296183; IPI with FGF12 PMID:32296183; IPI with BYSL PMID:32296183; 4 more
- NDUFA5: enables, IPI with NDUFS3 PMID:24344204; IPI with NDUFS3 PMID:27499296; IPI with NDUFS3 PMID:28514442; IPI with NDUFS3 PMID:32296183; 7 more
- RACK1: enables, IPI with UniProtKB:P03206 PMID:10849009; IPI with IFNAR2 PMID:11046044; IPI with UniProtKB:P00523 PMID:11279199; IPI with UniProtKB:P03404 PMID:11312657; 55 more
- NAT8B: enables, IPI with BACE1 PMID:19011241; IPI with PROM1 PMID:24556617
- GYG2: enables, IPI with GYS1 PMID:16189514; IPI with GYS1 PMID:33961781; IPI with GYS1 PMID:35271311
